# WRKY17 binding targets

Organism: Arabidopsis thaliana
Source: Plant Cistrome DAP-seq (O'Malley et al. 2016)
Assay: DAP-seq on native, methylated leaf genomic DNA
Peaks: 142
Target rule: peak summit from 1,000 bp upstream to 200 bp downstream of the gene start

Genes with a peak near their start (52):
CYP81D7, AT3G52742, AT5G50000, AT2G34930, AT5G23340, AT2G01023, AT3G04721, AT3G13500, AT1G23510, AT1G07175, AT1G11175, AT3G41761, AT2G40113, OVA5, ESP4, CYP78A8, LUT2, POLA2, PR4, AT3G54750, VSR5, AT5G57230, AT5G49555, ATB' GAMMA, LUH,
AT5G05220, AT1G51790, AT2G42060, AT5G41170, ATSAC1B, AT5G39770, SQE6, TTA1, AGP6, MAP2A, AT1G67635, AT3G09060, AT1G59910, AT5G48050, AT3G59695, WRKY29, AT2G08986, HLECRK, AT4G20770, AT2G35910, WAKL4, ABCB12, RHS19, AT3G02790, AT5G24040,
AT2G36340, RPM1

Family: WRKY
Product: WRKY DNA-binding protein 17
GEO sample: GSM1925688
